Organism: Drosophila melanogaster
Source: Gene Ontology annotations
Aspect: biological process
Evidence codes: IGI genetic interaction; IMP mutant phenotype; IPI physical interaction; TAS traceable author statement

Genes annotated directly (22):
- swa (swallow): involved in, IGI with mira PMID:16905128
- exu (exuperantia): involved in, IGI with mira PMID:16905128
- enc (encore): involved in, TAS PMID:11044391
- cup (cup): involved in, IMP PMID:14691130; IMP PMID:14691132
- mago (mago nashi): involved in, IMP PMID:9210377
- Pka-C1 (Protein kinase, cAMP-dependent, catalytic subunit 1): involved in, IMP PMID:7528157
- bic (bicaudal): involved in, IMP PMID:15239960
- stau (staufen): involved in, IGI with mira PMID:16905128
- Syt1 (Synaptotagmin 1): involved in, IMP PMID:10656772
- par-1 (par-1): involved in, IMP PMID:10830165
- tsu (tsunagi): involved in, IMP PMID:11691839; IPI with mago PMID:11691839
- spn-E (spindle E): involved in, IMP PMID:15035984
- spn-F (spn-F): involved in, IMP PMID:24019068
- Syx1A (Syntaxin 1A): involved in, IMP PMID:10656772
- mael (maelstrom): involved in, IMP PMID:15035984
- Rab11 (Rab11): involved in, IMP PMID:11454766; IMP PMID:11807042
- cnc (cap-n-collar): involved in, IMP PMID:11518508
- Rop (Ras opposite): involved in, IMP PMID:10656772
- aub (aubergine): involved in, IMP PMID:15035984
- Khc (Kinesin heavy chain): involved in, IMP PMID:11000113; TAS PMID:12446149
- TER94 (Transitional endoplasmic reticulum 94): involved in, IMP PMID:10656772
- mira (miranda): involved in, IMP PMID:16905128

Further genes annotated to more specific terms (3):
- Lasp (lasp)
- didum (dilute class unconventional myosin)
- klar (klarsicht)

GO term: regulation of germ plasm oskar mRNA localization
Any process that modulates the frequency, rate or extent of the process in which oskar mRNA is transported to, or maintained in, the germ plasm.
Identifier: GO:0007317
Synonyms: regulation of germ plasm oskar mRNA localisation
Parent terms: is a regulation of intracellular mRNA localization
Regulates: regulates germ plasm oskar mRNA localization
Child terms with annotated genes: negative regulation of germ plasm oskar mRNA localization (1); positive regulation of germ plasm oskar mRNA localization (2)
